Organism: Homo sapiens
Source: Human Phenotype Ontology gene annotations

Genes with this phenotype in their diseases (1):
- EMD (emerin): dilated cardiomyopathy 3C (OMIM:301163, 1/1)

Phenotype: Increased ratio of VWF propeptide to VWF antigen
An increased VWF propeptide to VWF antigen indicates that deficiency of VWF is not due to impaired synthesis but due to rapid clearance. The VWF propeptide is measured by ELISA.
Identifier: HP:0040240
Parent terms: is a Abnormality of von Willebrand factor
